Gene set: SNU8
Species: Homo sapiens
Database: Harmonizome dataset CCLE Cell Line Gene Mutation Profiles
Description: cell line derived from ovary (Cancer Cell Line Encyclopedia)
Set type: cell line
Association: gene-cell line associations by mutation of gene in cell line
Measurement: gene mutation by hybrid capture sequencing

Genes (78):
- AAK1 (AP2 associated kinase 1)
- ABL2 (ABL proto-oncogene 2, non-receptor tyrosine kinase)
- ADAM28 (ADAM metallopeptidase domain 28)
- ADGRG4 (adhesion G protein-coupled receptor G4)
- AKAP9 (A-kinase anchoring protein 9)
- ALPK1 (alpha kinase 1)
- BMP4 (bone morphogenetic protein 4)
- BRIP1 (BRCA1 interacting DNA helicase 1)
- CARD10 (caspase recruitment domain family member 10)
- CHD1 (chromodomain helicase DNA binding protein 1)
- CLTC (clathrin heavy chain)
- CLTCL1 (clathrin heavy chain like 1)
- CREB3L2 (cAMP responsive element binding protein 3 like 2)
- CSNK1G2 (casein kinase 1 gamma 2)
- CTBP2 (C-terminal binding protein 2)
- CXCL12 (C-X-C motif chemokine ligand 12)
- CYP27B1 (cytochrome P450 family 27 subfamily B member 1)
- DACH1 (dachshund family transcription factor 1)
- DST (dystonin)
- DYRK1A (dual specificity tyrosine phosphorylation regulated kinase 1A)
- EPHB4 (EPH receptor B4)
- EPS15 (epidermal growth factor receptor pathway substrate 15)
- ETV1 (ETS variant transcription factor 1)
- FGFR3 (fibroblast growth factor receptor 3)
- FLI1 (Fli-1 proto-oncogene, ETS transcription factor)
- FLT4 (fms related receptor tyrosine kinase 4)
- FN1 (fibronectin 1)
- GRIA3 (glutamate ionotropic receptor AMPA type subunit 3)
- GUCY2C (guanylate cyclase 2C)
- HIF1A (hypoxia inducible factor 1 subunit alpha)
- HNF1A (HNF1 homeobox A)
- HNRNPH1 (heterogeneous nuclear ribonucleoprotein H1)
- ILK (integrin linked kinase)
- ITGB1 (integrin subunit beta 1)
- ITPR2 (inositol 1,4,5-trisphosphate receptor type 2)
- KAT6A (lysine acetyltransferase 6A)
- KCTD14 (potassium channel tetramerization domain containing 14)
- KRAS (KRas proto-oncogene, GTPase)
- LATS2 (large tumor suppressor kinase 2)
- MAML3 (mastermind like transcriptional coactivator 3)
- MAP3K1 (mitogen-activated protein kinase kinase kinase 1)
- MAP3K14 (mitogen-activated protein kinase kinase kinase 14)
- MAPK14 (mitogen-activated protein kinase 14)
- MECOM (MDS1 and EVI1 complex locus)
- MSH3 (mutS homolog 3)
- MYLK (myosin light chain kinase)
- NCAM1 (neural cell adhesion molecule 1)
- NEK3 (NIMA related kinase 3)
- NLRP3 (NLR family pyrin domain containing 3)
- NPR1 (natriuretic peptide receptor 1)
- NR1H2 (nuclear receptor subfamily 1 group H member 2)
- NTRK3 (neurotrophic receptor tyrosine kinase 3)
- PAX3 (paired box 3)
- PDE4DIP (phosphodiesterase 4D interacting protein)
- PER1 (period circadian regulator 1)
- PRDM16 (PR/SET domain 16)
- PRKCA (protein kinase C alpha)
- PRKDC (protein kinase, DNA-activated, catalytic subunit)
- PTPRC (protein tyrosine phosphatase receptor type C)
- RECQL4 (RecQ like helicase 4)
- RNASEL (ribonuclease L)
- RPGRIP1 (RPGR interacting protein 1)
- RPS6KA5 (ribosomal protein S6 kinase A5)
- SLC60A1 (solute carrier family 60 member 1)
- SLC6A8 (solute carrier family 6 member 8)
- SORL1 (sortilin related receptor 1)
- STK31 (serine/threonine kinase 31)
- TEC (tec protein tyrosine kinase)
- TFPT (TCF3 fusion partner)
- TGS1 (trimethylguanosine synthase 1)
- TMEM123 (transmembrane protein 123)
- TP53 (tumor protein p53)
- TP63 (tumor protein p63)
- TRIM33 (tripartite motif containing 33)
- TRPS1 (transcriptional repressor GATA binding 1)
- TTBK1 (tau tubulin kinase 1)
- UNC13C (unc-13 homolog C)
- VEGFC (vascular endothelial growth factor C)
